IRF3 human tf ARCHS4 coexpression
Homo sapiens, Enrichr library ARCHS4 TFs Coexp

Set type: genes whose expression correlates most with the named gene across public RNA-seq samples
Resource: http://amp.pharm.mssm.edu/archs4

Genes (299):
ABCA7, ABHD17A, ABTB1, ACAP1, ADAM8, ADCY7, ADGRE5, AKAP17A, AKNA, ANAPC2, ANKRD13D, ANO9, ANXA11, AP5Z1, APBB1IP, ARAP1, ARFGAP1, ARHGAP27, ARHGAP30, ARHGAP4, ARHGAP45, ARHGAP9, ARHGDIA, ARHGEF18, ARRB2,
ARRDC1, ARRDC2, ARSA, ATG16L2, ATP13A1, ATP2A3, AXIN1, BAX, BCL3, BTN3A1, BTN3A3, C11orf21, CAPN15, CARD11, CARMIL2, CCDC88B, CCDC88C, CCM2, CCND3, CD37, CD3E, CD7, CDC42SE1, CHKB, CIC,
CLASRP, CLCN7, CNN2, CORO1A, CORO1B, CORO7, COTL1, CPSF1, CRTC2, CSK, CSNK1G2, CTDSP1, CYBA, CYBC1, CYTH1, D2HGDH, DBNL, DCAF15, DEF6, DENND1C, DENND4B, DGKQ, DGKZ, DHX34, DNM2,
DPEP2, DPP7, DUS1L, EEF1D, EEIG1, EFHD2, EGLN2, EHBP1L1, EIF3G, EML3, ENGASE, ETS1, EVL, FAM193B, FAM53B, FAM78A, FASTK, FBRS, FBRSL1, FBXW5, FCHSD1, FCMR, FGD3, FGR, FLOT2,
FMNL1, FZR1, GAK, GIGYF1, GIMAP1-GIMAP5, GMIP, GNAI2, GNB2, GPSM3, GRK2, GRK6, GSDMD, GTPBP6, HCLS1, HDAC10, HDAC7, HLA-A, HLA-B, HLA-C, HLA-E, ICAM3, IDUA, IL16, IL4R, IMPDH1,
INO80E, INPPL1, INTS1, IRF9, ITGAL, JADE2, JAK3, KLF13, KLF16, KLF2, KMT2B, LAPTM5, LENG8, LFNG, LIMD2, LMF2, LRCH4, LRP10, LSP1, MAN2C1, MAP3K11, MBD6, MED15, MED25, MGAT1,
MICAL1, MIGA2, MINK1, MLLT6, MOB3A, MOGS, MVP, MYO15B, MYO1F, MYO1G, MYO9B, NADK, NADSYN1, NBEAL2, NCF1C, NDOR1, NLRC5, NOP53, NPEPL1, NUP210, OGFR, OSBPL7, PACS1, PARP10, PARVG,
PBX2, PBXIP1, PCNX3, PFKL, PGGHG, PIK3CD, PILRB, PITPNM1, PKN1, PLCB2, PNPLA6, POLD4, POLRMT, PPM1M, PPP1R12C, PPP1R18, PPP1R9B, PPP6R1, PRKCD, PRKD2, PRR12, PRR14, PSD4, PSTPIP1, PTK2B,
PTPN6, R3HDM4, RAB43, RAC2, RASAL3, RASGRP2, RASSF5, REXO1, RGL2, RGS14, RGS19, RHOT2, RIN3, RNF126, RNF166, RNF31, RNF44, RNPEPL1, RP11-564A8.8, RPL28, RPS6KA1, RPS6KA4, RUNX3, SAP25, SASH3,
SBNO2, SCAF1, SEPTIN9, SF1, SGSM3, SH2B1, SH3BP1, SH3GLB2, SHKBP1, SIGIRR, SIPA1, SLC12A9, SLC38A10, SLC75A1, SNRNP70, SPI1, SRRM2, STAT6, STK10, STK11, STXBP2, SUN2, SYMPK, SYTL1, SYVN1,
TAF1C, TAGLN2, TAP1, TAP2, TBC1D10C, TCIRG1, TEP1, TEPSIN, TFEB, TGFB1, THEMIS2, TLE5, TMC6, TMC8, TMEM259, TMEM63A, TNFRSF14, TNK2, TP53I13, TRABD, TRAF3IP3, TRAPPC14, TSC22D4, TUBGCP6, TYK2,
TYMP, U2AF2, UBA7, UBALD2, UNC13D, UNC93B1, UPF1, USF2, VASP, VSIR, WAS, WASH2P, WASH6P, WDR81, WIPF1, XAB2, YPEL3, ZAP70, ZBTB7B, ZMIZ2, ZNF276, ZNF316, ZNF865, ZYX
